Transcription factor: TBX20 (T-box transcription factor 20)
Species: Homo sapiens
Database: ChEA3 tissue library, endocrine glands
Content: genes co-expressed with the factor in samples of this tissue

Co-expressed genes (299):
RP11-415I12.2, HAND1, PENK, SORCS3, SEZ6L, KLF14, HOXC10, PID1, HGF, SRPX, SCG2, FAM163B, GRID2, CHGB, FOXR2, MRAP2, MAP1B, LRRTM3, PRKCA, SLC6A2, MOXD1, KCNH5, C7, CNTN1, DNER,
SCN2A, NEUROD4, INSM1, SHISA8, ABHD2, RP1-290F12.3, ADGRV1, CHRNA3, KCNJ5, ST8SIA3, NXF2, TCP11X2, RP11-1113L8.2, RGS21, PPFIA2, C1RL, LRRC8D, AKR1B1, EDNRB, CYP11B2, PIRT, HOXA10, CTSD, VAT1L, EDIL3,
PLCXD3, PPP1R17, AP002414.1, CBLN4, OR51B3P, OR8B4, GPAM, MCRIP2P1, PHOX2B, GHSR, STEAP4, NXF3, PPP4R3C, CABS1, AP2A1, ERGIC1, HSD3BP2, SLC23A2, RP11-278J20.2, RP11-336F14.1, PANX3, GOLM1, PDXP, SLC47A1, COL12A1,
FNDC9, FLYWCH1P1, CCDC177, NCKAP5, SLC18A1, ADRA2C, SSTR5, FERMT1, PRUNE2, DDC, CACNA1E, KCNK9, GUCY1A2, GLCE, OR8A2P, NID1, APCDD1L, FOSL2, OR8C1P, OR51B5, ADGRA1, PTGFR, ADCYAP1R1, DDR2, UGT1A8,
GABRR1, JADE3, VSTM2A, SEC23A, C14orf132, KCNJ9, NXF2B, RP11-25J3.2, HSD3B2, MTCO1P30, RP11-275A14.1, CNBD1, PDE1C, ASPH, OR10D3, ABCA1, SPON1, RP11-566K19.11, MID1IP1, MINPP1, HS6ST1, ARB2BP, KCNK3, ENPP2, AADAC,
IL5, RGS7BP, TWF1, MUC13, ST3GAL4, SRPX2, EMILIN1, HOXB6, ARSI, HTR2C, OR2P1P, OR8D1, ODAD2, ANTXR2, MTRNR2L2, ACTBL2, RUNDC3B, NXPH1, PDZRN3, SYNJ2, ITCH, CACNG3, RP11-301G23.1, NDRG4, SYT1,
OR51I1, RP11-566K19.8, CCN4, ANGPTL2, SPOCK1, GNS, THSD4, VEGFD, RASSF8, SNX18P10, KRT8P3, AP001342.1, PDGFD, UBA6, EGFR, APOE, OR12D2, VENTXP3, CSF1, DRD3, OR8B1P, NPTX2, LAMC3, FADS2, SLC9A3P3,
HOXB9, SERPINA5, PPP1R3G, PAMR1, INHBA, CALY, MTND1P17, ADGRL4, RXFP2, PCDH10, RP11-85D18.1, OR8B8, SLC16A7, KCNN2, MKX, DPYSL2, CTD-2521M24.10, LRP1, PATE3, SFRP5, NSG2, WFDC13, DBH, PALM2AKAP2, AC009133.23,
SNX21, COQ8A, TXLNA, SHISA7, PDGFRA, RAB31, FAM114A1, MAGEB2, C1R, NFASC, ADAMTS20, RHOT1, GASK1B, CLIP2, ANO3, SPIRE1, EDEM2, FHL5, GPR158, RFX7, CUL4B, GAREM1, HOXC5, QSOX1, RTTN,
ALPL, SHC3, ASTN1, RAB3C, GPC6, FADS1, SNX18P9, NFYAP1, OR8A1, DSPP, EPHX1, HOXC12, FSCN1, BAALC, S1PR3, MRPL45P1, OR51B4, COPG1, RTP2, AQP7P3, COBLL1, KIF5C, OR8G1, C2CD2, SLC1A4,
EHD3, CCBE1, CNTNAP5, MTSS1, PCNX1, ABCB1, RNF175, SLC46A1, MICAL2, HDLBP, CPED1, C3, PLD1, C4BPAP2, HSD3BP1, METTL8P1, RNF150, OR2N1P, GRAMD4P2, COL6A2, PNMT, RP1-21O18.3, BSNDP3, FBXL7, OR8F1P,
ALKAL2, AC139103.1, MTCO1P7, RP4-657E11.10, TMEM196, PABPC1P2, LMAN1, LHFPL2, EPHB4, NEK7, RIT2, ANKRD20A7P, KCNK2, PHOX2A, PLXDC2, TMEM200C, KCNQ1, BCAN, LLGL1, AC000041.10, RARS1, SLC4A7, HSD3B1, RP11-301G19.2
